Organism: Rattus norvegicus
Source: Rat Genome Database disease ontology annotations
Evidence codes: IEP expression pattern; ISO sequence orthology

Genes annotated directly (7):
- Dnm1l (dynamin 1-like): IEP PMID:23517027
- Hspa1a (heat shock protein family A (Hsp70) member 1A): susceptibility, ISO PMID:19351530
- Hmox1 (heme oxygenase 1): IEP PMID:21296072
- Mfn2 (mitofusin 2): IEP PMID:23517027
- Gucy1a1 (guanylate cyclase 1 soluble subunit alpha 1): ISO from CTD PMID:25373139
- Fis1 (fission, mitochondrial 1): IEP PMID:23517027
- Hspa1b (heat shock protein family A (Hsp70) member 1B): susceptibility, ISO PMID:19351530

Disease: Pulmonary Edema of Mountaineers
Identifier: DOID:9005526
Synonyms: HAPE; high altitude pulmonary edema; High altitude pulmonary hypertension
Parent terms: is a pulmonary edema; is a pulmonary hypertension; is a Altitude Sickness
